# regulation of transepithelial transport (GO:0150111)

Organism: Homo sapiens
Source: miEAA, GO Annotations indirect mature

microRNAs (189):
hsa-let-7a-5p, hsa-let-7b-5p, hsa-let-7c-5p, hsa-let-7i-3p, hsa-miR-1-3p, hsa-miR-100-5p, hsa-miR-10a-5p, hsa-miR-10b-5p, hsa-miR-1180-3p, hsa-miR-1200, hsa-miR-1202, hsa-miR-1226-3p, hsa-miR-1227-3p, hsa-miR-124-3p, hsa-miR-127-5p, hsa-miR-1275, hsa-miR-1289, hsa-miR-129-5p, hsa-miR-1295a, hsa-miR-1303, hsa-miR-1307-3p, hsa-miR-145-5p, hsa-miR-149-5p, hsa-miR-152-5p, hsa-miR-153-5p,
hsa-miR-16-5p, hsa-miR-182-3p, hsa-miR-191-3p, hsa-miR-192-3p, hsa-miR-193b-3p, hsa-miR-196a-5p, hsa-miR-197-3p, hsa-miR-19a-3p, hsa-miR-19b-3p, hsa-miR-2113, hsa-miR-216a-5p, hsa-miR-218-5p, hsa-miR-221-3p, hsa-miR-222-3p, hsa-miR-2467-5p, hsa-miR-3123, hsa-miR-3134, hsa-miR-3176, hsa-miR-3188, hsa-miR-3194-5p, hsa-miR-3198, hsa-miR-320a-3p, hsa-miR-324-5p, hsa-miR-326, hsa-miR-329-5p,
hsa-miR-331-3p, hsa-miR-33a-5p, hsa-miR-33b-5p, hsa-miR-342-3p, hsa-miR-34a-5p, hsa-miR-3529-3p, hsa-miR-361-5p, hsa-miR-3611, hsa-miR-3613-3p, hsa-miR-3650, hsa-miR-3658, hsa-miR-3680-3p, hsa-miR-378a-3p, hsa-miR-382-3p, hsa-miR-3912-3p, hsa-miR-3925-5p, hsa-miR-3972, hsa-miR-3973, hsa-miR-3975, hsa-miR-412-3p, hsa-miR-423-5p, hsa-miR-4260, hsa-miR-4282, hsa-miR-4289, hsa-miR-4294,
hsa-miR-4309, hsa-miR-4316, hsa-miR-432-3p, hsa-miR-4324, hsa-miR-4328, hsa-miR-4438, hsa-miR-4464, hsa-miR-4477a, hsa-miR-450a-2-3p, hsa-miR-450b-5p, hsa-miR-4525, hsa-miR-4534, hsa-miR-4537, hsa-miR-455-3p, hsa-miR-4665-5p, hsa-miR-4688, hsa-miR-4698, hsa-miR-4699-5p, hsa-miR-4723-5p, hsa-miR-4748, hsa-miR-4755-3p, hsa-miR-4776-3p, hsa-miR-484, hsa-miR-485-5p, hsa-miR-493-3p,
hsa-miR-493-5p, hsa-miR-5006-5p, hsa-miR-5010-3p, hsa-miR-5010-5p, hsa-miR-506-3p, hsa-miR-507, hsa-miR-517-5p, hsa-miR-518d-5p, hsa-miR-518e-5p, hsa-miR-518f-5p, hsa-miR-5195-3p, hsa-miR-519a-5p, hsa-miR-519b-5p, hsa-miR-519c-5p, hsa-miR-520c-5p, hsa-miR-520g-3p, hsa-miR-520g-5p, hsa-miR-520h, hsa-miR-522-5p, hsa-miR-523-5p, hsa-miR-524-3p, hsa-miR-525-3p, hsa-miR-526a-5p, hsa-miR-539-5p, hsa-miR-544a,
hsa-miR-544b, hsa-miR-548aa, hsa-miR-548ac, hsa-miR-548ap-3p, hsa-miR-548bb-3p, hsa-miR-548d-3p, hsa-miR-548h-3p, hsa-miR-548l, hsa-miR-548n, hsa-miR-548t-3p, hsa-miR-548z, hsa-miR-557, hsa-miR-5572, hsa-miR-5681a, hsa-miR-5698, hsa-miR-5702, hsa-miR-589-3p, hsa-miR-597-3p, hsa-miR-605-5p, hsa-miR-6134, hsa-miR-619-5p, hsa-miR-621, hsa-miR-626, hsa-miR-644a, hsa-miR-6507-3p,
hsa-miR-6507-5p, hsa-miR-6510-3p, hsa-miR-6514-5p, hsa-miR-652-3p, hsa-miR-6738-3p, hsa-miR-6743-5p, hsa-miR-6746-3p, hsa-miR-6751-5p, hsa-miR-6772-5p, hsa-miR-6803-5p, hsa-miR-6819-3p, hsa-miR-6849-3p, hsa-miR-6867-5p, hsa-miR-6870-3p, hsa-miR-6870-5p, hsa-miR-6872-3p, hsa-miR-6876-3p, hsa-miR-6877-3p, hsa-miR-6884-5p, hsa-miR-7-1-3p, hsa-miR-7-2-3p, hsa-miR-7109-5p, hsa-miR-7111-5p, hsa-miR-7151-3p, hsa-miR-744-5p,
hsa-miR-758-3p, hsa-miR-769-3p, hsa-miR-7854-3p, hsa-miR-8063, hsa-miR-8070, hsa-miR-8082, hsa-miR-877-3p, hsa-miR-877-5p, hsa-miR-92a-3p, hsa-miR-93-3p, hsa-miR-935, hsa-miR-937-5p, hsa-miR-99b-3p, hsa-miR-99b-5p
